Organism: Homo sapiens
Source: Harmonizome dataset HPO Gene-Disease Associations
Set type: phenotype
Association: gene-phenotype associations by mapping disease genes to disease phenotypes
Measurement: association by data aggregation

Genes (13):
- ABHD12 (abhydrolase domain containing 12, lysophospholipase)
- ABHD5 (abhydrolase domain containing 5, lysophosphatidic acid acyltransferase)
- ADAMTS18 (ADAM metallopeptidase with thrombospondin type 1 motif 18)
- ALMS1 (ALMS1 centrosome and basal body associated protein)
- CHMP4B (charged multivesicular body protein 4B)
- CNBP (CCHC-type zinc finger nucleic acid binding protein)
- FZD4 (frizzled class receptor 4)
- IMPG2 (interphotoreceptor matrix proteoglycan 2)
- LRP5 (LDL receptor related protein 5)
- NF2 (NF2, moesin-ezrin-radixin like (MERLIN) tumor suppressor)
- OAT (ornithine aminotransferase)
- OFD1 (OFD1 centriole and centriolar satellite protein)
- RBP3 (retinol binding protein 3)

Gene set: subcapsular cataract
A cataract that affects the region of the lens directly beneath the capsule of the lens. (Human Phenotype Ontology, HP_0000523)
Link: http://compbio.charite.de/hpoweb/showterm?id=HP:0000523
